Set: NCIH660
Species: Homo sapiens
Database: Harmonizome dataset Achilles Cell Line Gene Essentiality Profiles
Description: Homo sapiens (human) lung; small cell lung cancer cell line, extrapulmonary origin; established from a 63 years adult caucasian male. Morphology: epithelial; cell type: neuroendocrine; Tumor stage E; derived from metastatic site: lymph node. (BRENDA Tissue and Enzyme Source Ontology, BTO_0001970)
Set type: cell line
Association: gene-cell line associations by sensitivity of cell line to gene knockdown
Measurement: relative cell proliferation

Increased fitness (397):
RBM17 ADAMTS16 NDUFA1 FAM13A AQP12A GH1 VARS1 CD81 KLK15 HNRNPU FECH H2BC3 AMY2A DHX15 PPARG IARS2 ALDOC HTT CYB5A OPA3 MTFMT CCL8 SLC41A1 NOTCH1 PIP5K1C
ARSF CHEK1 SLC10A1 DKC1 CLK2 RNASE8 PCDH11Y GGH EAF2 GUSBP1 RHPN2 CYP21A2 PCDHA8 RNF148 PCDH11X H3C10 ZRANB1 OPN4 TTK ZNF628 SLAMF1 MMP2 SRSF4 BRCA1 PDE7B
RFC4 CDKN1A NTRK1 MYO3A MICA GLIS1 AP2M1 HSPE1-MOB4 MVD CHI3L2 EIF6 MYH9 OR4K17 TMX3 KCTD3 P2RX7 MYH7 POLRMT SPIB HSD17B10 CRCP GPM6B AMY2B EIF2AK2 DERA
IRF9 ERCC8 PAQR5 B3GAT3 SPHK1 RAC3 CYP21A1P WNT4 ZNF324 MAFK RPS29 TXNDC17 REPIN1 COL8A1 GUCY1B2 ASGR1 TRIM25 RBPJ PLA2G7 CNBP UGGT1 GOLGA4 MYO1A GMPS TAS2R50
DPYD RAB11FIP4 FBXO11 PRMT1 CPT1B SLAMF7 GH2 EIF2AK1 MAN1A1 BCS1L HOMEZ F11R RETSAT LGR6 SPRYD7 GJA5 WDR90 WHR1 TCEA1 DLX1 QRSL1 SCN2A SLC26A6 TSHZ1 SPTLC2
MAPK13 PCDHGA5 ELP4 DUSP18 IL4R RNF141 SQOR HSPD1 ACTL6A MAPK1 ARHGAP26 FXN ZNF417 PPM1A PDAP1 CD34 OIP5 GK5 LSM1 NAV3 TPR ACTR6 SON PLPPR1 LYRM7
OGG1 RASL11B JMJD6 TNNC2 CCDC12 ZCCHC3 NDUFA5 YES1 CCL19 DDX4 FERMT1 PHKA1 BPTF BCKDHA FGF8 THNSL1 WTAP PQBP1 MCTS1 TWF2 SCN5A TRIP13 DDHD2 HHEX POLR1B
NUP160 GPR119 MCM4 MOB4 MED26 PDCD4 STS ASL ZC3H13 DCLRE1B POLL TLE3 ATXN7 CASP6 POFUT4 BCL2L11 ZFP36L1 TLR5 PMF1 PIGK MON1B CD79A ZNF322P1 RAC1 FN3K
DSG4 NCAN PRDM5 FOXP2 CNGA1 SOS2 ZNF154 CAMK1G HNRNPR NMNAT1 PSTPIP2 SCGB1A1 SLC30A1 ZNF584 CLK1 ST3GAL3 PRKCQ MS4A6E FBXL2 HIPK4 AKR1B1 CDKL3 NTF3 KCNN1 SLC35A4
PDE3A YME1L1 IFNAR1 PHF5A MED28 BTG2 USP1 TRIP6 GALNT3 ZNF439 DYNLT3 ARAP3 SLA2 ELAC1 YWHAQ NMNAT3 PAICS PPA1 WEE1 GRHL2 ZNF692 QARS CSF3R ELP3 IL17A
STIL SIRT3 HSD17B1 H2BC5 NECTIN3 REG1B PEBP1 CES1 UBAP2 PCDHA6 TOM1 FBXW2 NTSR2 HSDL2 SLC35E1 HPCAL1 GALK2 DHX37 CSNK1G3 TUSC3 ZNF230 PSMB2 AK3 TREML2 TRIM60
ZNF626 ZNF529 PRKDC PKMYT1 PSMF1 CPN1 HLA-DRB3 USP54 PPP4R1 ARPC4 FBXW11 SLC17A5 NDUFAF1 OR2T5 RAB5B SLC16A14 RARS2 CD36 CSAD COPS5 ZNF557 NCR1 KCNJ10 ATP2A2 MSMO1
ARID1B KIF20A PPP2R2A H2BP1 DDX51 TNS3 NME1-NME2 RHPN1 CKM KCNA1 AXL GSTP1 INSM1 UPF1 TMED3 AGBL2 SLC16A6 PHAX H2BC13 LYPLA1 ZNF398 DDX17 OR52L1 ST8SIA1 FGF13
XYLT2 HUNK UGT2B17 WNT7B SORBS1 CD72 H2BC18 PDE6A LENG8 SCD ZNF281 RNF138 BRD1 SUB1 PRPF3 PLSCR4 GABRA3 RRAGC LIN52 CUL9 METRN LYPLAL1 TCOF1 FGF3 STX4
ROBO3 PLXNA4 ATP5MF-PTCD1 ARPIN-AP3S2 CPPED1 PON2 OAZ1 CDC14C VIM MAN1A2 PCDHA2 LZIC LYRM2 MRPS28 CHDH ZNF322 HGS PSMD1 ARF1 RGS17 PDHA1 LGI1 TAF2 ARHGEF4 GFUS
BMPR1A ZNF461 PHKG2 SSX8P U2SURP ADAMDEC1 ZNF587 MECP2 PLOD3 R3HDM2 RARS1 PDE6B TRIM23 SENP8 PRPF6 PEDS1 HLX NME1 PIK3R2 HAS1 GRM6 RPP38

Decreased fitness (522):
IL1R1, POLR1C, CNGB3, LPGAT1, UCN, NECTIN2, PRKN, ZRANB2, ACCS, DEFA3, CP, MXD3, RAB43, H4C9, MORC3, LIG4, BTAF1, RNASEH2A, PRSS12, GMDS, ADGRD2, PCDHB11, OLIG3, SYT9, TBX21,
ADORA1, SOX18, SIAH3, CYBRD1, ADGRE3, CPLANE2, COX8A, RPGR, GTPBP3, CCR7, PITRM1, L3MBTL2, SIN3B, GPR31, GRM5, ITGA4, GRK7, NPHP4, LHX5, LRP3, MNT, PLCH1, USP40, SLC6A9, BCL2,
TTLL4, DMTF1, AGBL3, CAPN9, ZNF576, ZNF267, IL1B, FNTA, RASA1, NDUFB9, HSD17B12, IL3RA, TRIM41, ABLIM1, H4C13, SYT3, ATP6V0A4, PEX1, CANX, ADCY2, CACNA2D2, E2F3, GPX1, GATA4, EFHC1,
TSC22D4, LBX1, BRD8, MLC1, HOXA10, COL5A2, EPHA6, MTA1, ZNF800, CCNI, LAMA3, SULF1, WWP2, XYLB, EXOC2, CYP2C9, AFG3L1P, KLRB1, COQ3, ATG4B, CHST14, CACNA1F, PLCD3, CCNT1, ARL13B,
GRK1, ASPH, PECR, G6PC2, SOX14, CEACAM3, CELA2B, GALNS, PKD2L2, MBIP, TSKU, SP2, HSD3BP4, LOC390705, ABCC13, TLE5, ALG12, HTRA4, APOO, FGD5, BTF3P11, SGCB, TRIM36, NR2F6, DNASE1L2,
PIK3CD, ZNF490, EZR, MYF6, CLIP1, TRIM26, KRT73, H2AC13, PHF11, MERTK, CAND1, TRIP12, DUXA, ZNF496, IFT27, SF3B2, CYP2W1, NPTN, LY75, AGPAT2, GALNTL5, BCL2L10, PTGER3, NEIL2, D2HGDH,
HNRNPA0, PREPL, MS4A7, DNA2, PCDHB9, RPP25, TASP1, RNF130, OC90, SUPT5H, DTX1, ABLIM3, LOC647208, ALDH9A1, RNF149, PDHB, PRDM12, GDF10, HSPA1B, ITGA2B, COL11A1, GLUD1, ABHD11, KLK1, UNKL,
EPHA8, IGF2R, CLSTN2, UBXN6, OR2T1, DCLK3, CELSR1, KCNG4, MFAP1, BMP2, SLC28A3, CALML3, PDGFRA, GRM8, FXYD7, ABL2, HOXB6, FZD9, UBB, LOC650157, H2AC8, GPR183, RAB40B, PIK3C2G, EP300,
CX3CL1, DGKA, SLC3A2, ITGB4, SIRT4, TDRD9, PTGER1, ZSCAN20, POLR2D, NHERF2, PCSK6, GPR27, ZNF571, OTX2, FOXK2, GRSF1, KYNU, MRPS21, NPTX2, TRPM6, OSR2, CD3G, BEGAIN, CAMK1, CYP11B2,
HECW2, NDUFB6, IRF2BP1, NDOR1, ARHGEF3, TWIST2, GCKR, PITX3, TNK2, LANCL2, CCNE2, HOXC13, APPBP2, MBD1, BMP7, PPP3CB, NMBR, PHKB, MICAL2, ZBTB45, E2F1, OR2S2, AQR, CBLIF, SEMA6D,
AGA, MMD2, OXCT1, PER2, AKAP9, ERF, CHST1, FGFR1, EME1, SEMA5A, RAX, CKS2, APOM, ICAM4, GAL3ST4, BACH2, CENPF, ZNF436, MIS18BP1, SLC13A3, NINJ1, ITPR3, EFNB2, CSK, H2AC25,
DCST1, ANXA8L1, PSMD13, ZNF117, AKR1E2, PBX1, LRP4, TRIM45, UCHL3, SLC16A5, UBAP1, MAP3K4, GNAT1, SLCO1B7, ARL2-SNX15, DDX49, STK32C, ZNF57, ELAC2, HRK, RAB22A, SERPINA4, ERVFRD-1, ADAMTS18, SIRT1,
CRY1, CABLES1, ADAT3, OR10S1, OR7C2, SLC6A4, POLG2, NUDT1, OR7E91P, NLGN1, SERPING1, ANOS1, HSPA8, MYLIP, SCNN1G, RCN1, ZNF454, HTR2C, ARHGAP35, PGP, KLK8, MLH1, SLIT2, PIM1, SNX15,
GFPT2, DEGS2, VPS37A, TFDP2, SP5, MCHR2, SOX6, CAPS2, IRAG2, ADAM23, LRP12, RB1, CD209, AK1, SDS, PIK3R6, FETUB, SPEN, PGAP1, RRM2, PSMD9, KLK4, PARP12, HASPIN, POR,
PTGDS, KIR2DL4, OGFOD2, FOXS1, MYLK3, NDST3, CAPN7, PMM1, GPX5, CHD5, MTM1, ACTN4, TARBP1, FAT4, PTPN7, KIR2DL1, PTGR3, IDE, HPD, CUL3, H2AX, DMAP1, SNRPD2, WFDC12, ZNF805,
H2AC20, MIB1, SRD5A1, XPR1, RIT1, DAG1, THOP1, HCN3, ARHGEF19, FAT2, ZNF93, TCF19, SLC9A5, NUP107, ZNF468, RB1CC1, TEAD2, AKR1A1, ZNF41, PLAGL2, UBE2F, C1QA, ATPAF2, H1-10, RSPRY1,
DPF2, GPR142, PRDM16, SLC37A2, IL9R, ODC1, KIR3DL3, CYP17A1, CAPN2, BTF3, ZNF787, FPR3, ATG4C, MYBPH, CASP2, PPFIBP1, POLR2G, TFDP3, TAS2R60, ITGAM, ZNF747, ATP8B1, ARCN1, BCORL1, PRKX,
UGDH, TUBA1A, GRIK3, ALDH1A1, SLC5A11, SIX6, AP4S1, INTS6, HIVEP1, ABCA6, PLXNB1, HSD11B1L, IGF2BP1, MYCBP2, HOXD11, TUSC2, PIAS3, CTAGE1, HYOU1, SLC17A2, TFAP2E, ZNF146, CCDC71, NELL1, GPR19,
ZNF197, RPSA, UBTF, CD4, H2AC12, GUCA2A, BUB1B, LAMB3, PRKD3, ANXA8, NXF3, APOA2, HMGN1, RASAL1, IFNA1, IL18R1, DHRS4L1, CDC7, KIR2DS5, ERP29, SLC12A5, WSB2, LMNA, MMP21, ACTC1,
PAK5, CHRM4, KRT7, FLNB, ATXN3, PPP4R1L, EDAR, PDF, KLF13, CHUK, ERBB2, ZNF513, BTF3L4, H1-7, DNM2, FZD8, CYB5R3, RUFY1, VEZF1, HMGB2, FLCN, TUSC1, PHF23, KIR2DS1, DCHS2,
CYP4A22, RASL10A, ANKFY1, C14orf39, ATP6V0A1, NOXA1, FOXA1, KCNV1, LBR, USP13, RAB11A, IL7R, NDN, LRP1B, ZNF83, PLA2G4C, ENO1, IMMP1L, FBXO15, PPIA, ADCK1, HDAC1
